# negative regulation of female receptivity (GO:0007621)

Organism: Mus musculus
Source: miEAA, GO Annotations indirect mature

microRNAs (8):
mmu-miR-5098, mmu-miR-712-5p, mmu-miR-465a-5p, mmu-miR-145a-5p, mmu-miR-190a-5p, mmu-miR-465c-5p, mmu-miR-344b-3p, mmu-miR-465b-5p
